Organism: Homo sapiens
Source: Harmonizome dataset Pathway Commons Protein-Protein Interactions
Set type: interacting protein
Association: protein-protein associations from low-throughput or high-throughput protein-protein interaction data
Measurement: association by data aggregation

Genes (15):
- BUD13 (BUD13 spliceosome associated protein)
- CWC22 (CWC22 spliceosome associated protein)
- DDX39A (DExD-box helicase 39A)
- DDX39B (DExD-box helicase 39B)
- DHX16 (DEAH-box helicase 16)
- GPKOW (G-patch domain and KOW motifs)
- HECW2 (HECT, C2 and WW domain containing E3 ubiquitin protein ligase 2)
- HNRNPA1 (heterogeneous nuclear ribonucleoprotein A1)
- METTL22 (methyltransferase 22, Kin17 lysine)
- PCNA (proliferating cell nuclear antigen)
- PIP (prolactin induced protein)
- RPA1 (replication protein A1)
- RPA2 (replication protein A2)
- SRSF1 (serine and arginine rich splicing factor 1)
- UBC (ubiquitin C)

Gene set: KIN
Kin17 DNA and RNA binding protein. The protein encoded by this gene is a nuclear protein that forms intranuclear foci during proliferation and is redistributed in the nucleoplasm during the cell cycle. Short-wave ultraviolet light provokes the relocalization of the protein, suggesting its participation in the cellular response to DNA damage. Originally selected based on protein-binding with RecA antibodies, the mouse protein presents a limited similarity with a functional domain of the bacterial RecA protein, a characteristic shared by this human ortholog. Alternative splicing of this gene results in multiple transcript variants. [provided by RefSeq, Jan 2012] (NCBI Entrez Gene Database, 22944)
Link: http://www.ncbi.nlm.nih.gov/gene/22944
